Organism: Mus musculus
Source: Gene Ontology annotations
Aspect: biological process
Evidence codes: IMP mutant phenotype

Genes annotated directly (5):
- Fgfr2 (fibroblast growth factor receptor 2): acts upstream of or within, IMP PMID:18184727
- Sox9 (SRY (sex determining region Y)-box 9): acts upstream of or within, IMP PMID:18325490
- Bmp4 (bone morphogenetic protein 4): acts upstream of or within, IMP PMID:11401393; IMP PMID:9268572
- Serpinb5 (serine (or cysteine) peptidase inhibitor, clade B, member 5): acts upstream of or within, IMP PMID:18593913
- Id4 (inhibitor of DNA binding 4): acts upstream of or within, IMP PMID:23786676

Further genes annotated to more specific terms (25):
Ar, Cd44, Cyp7b1, Esr1, Esr2, Fem1b, Fgf10, Foxa1, Frs2, Gli2, Hoxa13, Hoxb13, Hoxd13, Igf1, Igf1r, Mmp2, Nkx3-1, Nog, Notch1, Rarg, Sfrp1, Shh, Stat5a, Tnc, Trp63

GO term: prostate gland morphogenesis
The process in which the anatomical structures of a prostate gland are generated and organized.
Identifier: GO:0060512
Parent terms: is a developmental process involved in reproduction; is a gland morphogenesis; part of prostate gland development
Child terms with annotated genes: prostate gland morphogenetic growth (4); prostate gland epithelium morphogenesis (29); prostate gland stromal morphogenesis (3)
